Organism: Homo sapiens
Source: Harmonizome dataset GeneSigDB Published Gene Signatures
Set type: PubMedID
Association: gene-PubMedID associations by PubMedID of publication reporting gene signature
Measurement: association by data aggregation

Genes (96):
ACER2 ACKR2 ADAMTSL2 ADGRF5 AKAP10 ALAS2 ALDOA AMPD3 ANGPT2 ANKRD37 APOLD1 ARHGEF10 AUTS2 BNIP3 CCND1 CEP85 CHST11 COL9A1 COMP COXFA4L2 CRELD1 CXCL14 DCLK1 DEPP1 DIO2
DLEU2 DNER ENO1 EXT1 FEZ1 FLT1 GPIHBP1 GREB1 GREM1 GRM7 HIF3A HIGD1B HJURP ICAM2 IER3 IFI44 IGF1 IL27RA IL2RG KCNK1 KCNMB4 KCTD14 LRAT MEF2C MEG8
MID1 MPPED2 MTMR11 MYL7 MYOM2 NARF NOTCH4 P4HA1 PDGFD PFKL PGK1 PGR PHLDB2 PITX1 PLA2R1 PPP1R3C PRELID2 PRR15 PRRX1 PTPRB RAB6B RBM12B RBM3 RGS5 SFRP2
SLC16A3 SLC2A1 SLCO2A1 SLITRK5 SNAI2 SNX6 SOCS2 SOX5 SPHKAP SPON1 TMEM100 TP53BP1 TTC3 VCAM1 VEGFD VLDLR VWF ZBTB8B ZMYND8 ZNF317 ZNF318

Gene set: 17673513-TableS1
Study: PMID:17673513
Link: http://genesigdb.org/genesigdb/signaturedetail.jsp?signatureId=17673513-TableS1
